Organism: Homo sapiens
Source: Harmonizome dataset GWASdb SNP-Phenotype Associations
Set type: phenotype
Association: gene-phenotype associations by manual GWAS curation
Measurement: genetic association by data aggregation from genome-wide association and other genetic association studies

Genes (1426):
TOMM40, APOC1, NECTIN2, APOE, CLU, CR1, ABCA7, EXOC3L2, SORL1, MS4A6A, PPP1R37, BCL3, PTK2B, TREM2, BCAM, PCDH11X, BCAS3, MSRB3, CD2AP, TRPC4AP, BZW2, SPON1, GAB2, FRMD4A, MTHFD1L,
EDEM2, ZCWPW1, CACNA1G, F5, GLIS3, NKPD1, SLC24A4, FERMT2, ANKRD55, CTNNA2, PDE7B, SAP30L, CELF1, CELF2, CLMN, MYO16, LHFPL6, PICALM, PVR, CASS4, TGM6, CRADD, GCFC2, GPC6, FMN2,
NDUFAF6, SP6, ASTN2, MOBP, UPP2, GRIN2B, MS4A4E, WIF1, PALM2AKAP2, AFF1, EFNA5, CYCS, SLC4A8, GABRG3, PPP1R3B, SPPL2A, DPP4, FBXW8, TRIP4, SCIMP, VAT1L, ANO4, LTBP2, SLC16A7, UNC5C,
ST18, STK32B, EXOC4, DCHS2, PARVB, NKAIN2, VSNL1, AP2A2, CDH4, PLPP4, SIMC1, LRAT, CLPTM1, PRUNE2, ARHGAP20, NCS1, SQSTM1, CLEC16A, COL18A1, LUZP2, CSMD1, MEGF10, DMXL1, PRRC2C, CCDC83,
VPS13B, BIN1, MPZL1, HECW1, ELMO1, ATXN7L1, SLC1A7, CCDC134, SLC35F1, CDC45, MCM8, LOC100379224, TDRD10, NALCN, CNTN5, LOC390956, TTC27, RELN, MROH8, SLC4A1AP, ZBP1, LIMS2, PLEKHG1, CAMK4, LIPC,
SLC9A9, CIT, PLXNA4, FMNL2, SGCD, APOC4, UTP20, ADAMTS9-AS2, CDON, MAGI2, DUSP16, IL6R, STX2, CDH20, HPCAL1, EML1, EPHA1, PITPNC1, STK24, ADCK1, KCNQ3, AKAP6, COL14A1, CYP7B1, CFAP45,
GDA, AGBL4, DOK5, RIN3, ZNF320, LINC03122, STUM, DIAPH3, PCNX1, POLN, RPN2, ERBB4, ARSB, DAB1, SLC2A9, RBFOX1, FIG4, CLSTN2, PITRM1, PHLPP2, BASP1-AS1, STK11, CHD6, PROX1-AS1, ZNF224,
DIP2C, RSPO2, ADGRG1, NAV1, USP35, ZNF197, OSBPL10, CRLS1, RELB, CORT, SLC28A1, DISC1, EFR3A, MPP7, CNTNAP2, MAL2, CPNE8, ARMC9, NRXN3, SREBF2, CMTM8, TPRXL, TBC1D22A, MARCHF10, GEMIN7,
XKR4, LINC03033, NXN, PSMF1, PPP1R11, RNFT2, MS4A2, SLC6A17, ADAMTS9, OPCML, TRPM7, RASGRP4, CACNA2D3, MCUB, SLC25A45, GALNT17, NRG3, SLC12A8, LRRC20, SEMA5A, TNRC6C, SAMSN1, BNIP2, TRIM15, MS4A4A,
DOCK1, ELAVL4, CERS3, WDR88, NHLRC2, TIMP2, IL34, NCOR2, ITPRID1, ZNF608, FYB2, LRRC39, BRMS1L, SASH1, EPHB1, PDE4D, EYA1, ATP6V0A4, TNR, CASP6, SCN2A, GRM1, ARHGEF38, TAS1R2, PRKCE,
BCAR1, PPM1B, AEN, FRMD6, ITPR3, DCC, SPP2, DBT, CFAP57, NCKAP5, RYR2, CASQ1, TENM4, RAB5B, CDKAL1, ADRB2, RPS6KA2, EFCAB14, PPP1R14C, ZNF536, SGCZ, XYLT1, SLC25A14, DGCR8, AMPH,
TMEM132D, NEDD9, ARMC3, RALGAPA1, RORA, ZNF385B, WDR1, TEX38, TANGO2, L3MBTL4, UNC13C, RFX2, POTEA, WWC1, C4orf17, FLJ33534, PIEZO2, ABCC10, PTPRD, ACSL4, LTBP1, BMP5, CCN4, CDH13, CD86,
LOC729911, RANBP1, MEGF11, REPS1, GRK6, FRMD8, DLGAP1, MAN1A1, SFRP2, MICAL2, BCL9, FGF12, ATP2B2, WIPI2, KCNV2, MAPT, GSTZ1, AOAH, CAPN13, TRMT13, ZDHHC8, DEFB122, COPA, DEPTOR, OPN5,
CDH8, ATP8A1, ZNF124, MRM3, SCFD2, SLC13A1, POMT2, GALP, TEAD1, CBLC, B3GLCT, KIF26B, MS4A3, DSCAM, GRIA4, CR2, IL16, HTRA1, TENM2, NAP1L1, ZNF257, KIF16B, GPR137B, TMEM132C, PREX2,
LOC285692, CD8A, RAPGEF4, INTS9, ST3GAL1, CFAP43, CSMD3, ZNRD2, SMAD3, BPIFB3, CWF19L2, BMPR1B, GARIN1B, CBLB, TXNDC11, DPP9, MEIOB, PLBD1, FHIT, TNK1, GRAMD1B, CPED1, COL23A1, TTC23, NCSTN,
ANK1, SETBP1, CACNA1E, PLEKHA7, HAS2, SHISA9, SORCS1, CARMN, SPOCK1, MAML2, PTPRT, CCDC73, NDP, AFG1L, SHCBP1, PRRC2A, DNER, RP9P, SYT9, LOC253573, NDUFV3, UNC79, ANK2, CRAT, WDR33,
SEMA6D, ARHGAP24, HIPK1, GLOD4, CYP4F12, IL1RAPL1, MIPEPP3, DLEU7, FAXC, DSCAML1, MLN, CNTFR, MEIS1, RBFOX3, ABTB2, TAP1, PLEKHG5, DYNC2H1, DDX10, DDAH1, LEMD2, ST6GAL1, WNK2, LINC02914, LARGE1,
C17orf67, TRAPPC9, PLCB1, CPAMD8, LRRTM4, GMDS, NRG2, PAIP2B, PEMT, CD33, DCAF17, RERE, UFSP2, MYOCD, CLIC5, PP2D1, DELEC1, MAP3K4, MSI2, TLK1, PARD3B, CTNNA3, CSRNP3, AUH, CNTLN,
AXIN1, LIN28B, TRPM1, ATOSA, HLX, PVT1, ARHGAP44, PPP4R1L, NHSL1, ITPR1, GFOD1, RAB22A, CNTN4, GALNTL6, CA10, GHR, NELL1, CIDECP1, ADD2, PRR5-ARHGAP8, THUMPD3, KCNMA1, PDGFD, PASK, PGCKA1,
ITGAM, EPHA5, NCK2, PCK1, ARHGAP45, DSG2, RBMS3, SLC71A1, ESRRB, SYNPR, SEMA4D, TTLL11, DNAH9, CSN3, TMTC2, PRIMA1, PTPRC, INO80D, UBXN11, DIRC1, HAUS4, TRPC6, PILRA, PRKG1, MBNL1,
DNAI1, PTPRM, ZNF229, AGTPBP1, PRMT8, PTN, AQP9, ZFP64, LOC158435, ROBO2, SCG5, KCNK16, GNB4, TMEM163, PPFIBP1, TEAD4, LOC284294, SLC25A21, SORCS2, UBE2R2, TCF4, DSC1, PART1, LRRC4C, IVD,
RPS9, CTIF, LOC100505718, MGAT5B, FAF2, MRC2, TUSC3, COL4A2, SLC35A3, CCND2, ATAD2, BIN3, CRIM1, SEMA3A, BABAM2, CADPS, REPIN1, ABHD17C, COL22A1, PTPRB, GPM6A, DYNC1I1, ODAM, SNTG1, LSP1,
HIVEP3, SLC30A8, SLC4A11, ASIC2, ZNF365, PLXDC2, ACR, MICAL3, NOS2, SLIT3, PALS2, ADGRL3, RIMS1, METTL15, ME1, ROR1, SNHG32, DNM3, BRCC3, EVA1A, LHCGR, KRR1, C1orf87, OTULIN, ADARB2,
MAGI1, ARHGAP18, ANKH, LRP1B, UBE2H, MIR99AHG, FAHD1, ALDH1L1, TRANK1, STYK1, FSTL5, HDAC9, RAP1GAP2, ATP8A2, GRHL2, RIT2, GNB1, THSD7A, GOLM1, HLA-F-AS1, DNAH12, CRYL1, FBXO40, MBOAT1, FER1L6,
LIPK, HGSNAT, ZNF423, FAM120A2P, SYDE2, IL1R2, CHST11, TRIM33, AGMO, ASAP1, TRIM14, DCAF12, KHDRBS2, PIK3C3, KCNAB2, KIAA0753, KCNT1, NEBL, GSTA3, PDE1B, MREG, PRKN, MALRD1, DGKH, ZFYVE28,
PDK1, LOC100288181, PHF2, LOC100506272, SHB, GABRA3, PSME4, TTC7A, GATA3, RREB1, CACNB1, FBXO5, FANCD2, YES1, RTN1, LHFPL3, PLPPR5, DNAH11, FBLN2, RAPGEF1, DENND6A, ZNF208, LINGO2, ADGRL2, FGF14,
TSHZ3, TGFBRAP1, DNAJC6, FANCC, FOCAD, COL4A1, SLC17A2, MECP2, ELOVL6, CAMK1D, FNTA, LOC284395, ITGA4, GSTA4, FAM216B, IRAG1, PLA2G2E, LMBR1, ERI3, CHIT1, CFAP96, LOC100505504, CSF1R, GRIN3B, LMNA,
CHN2, GLRX, SCN4A, RASGRF2, CAMTA1, LRRC3B, CCDC136, CHL1, WDR25, TMEM233, SNRPN, JAK2, TLL1, GABRB3, ATP6V1C1, ZDHHC7, ASAP2, APBA1, ADCY2, VAV3, IGSF5, BANK1, IRAK1, WWOX, SCD5,
RAMP1, ACTL8, GGA2, SLAMF1, CD101, RAB8B, GALNT18, ABCC1, FMN1, ADRA1A, LYPLAL1, HID1, FOXO3, PDSS2, KAT6B, LPP, LRRC38, ITGB3BP, CEP295, FAM120B, FBXL18, VIPR2, DNAH5, TACC2, PCDH15,
ZNF503-AS1, COX16, TPO, PPARG, MACROD2, SPMIP2, PTCHD4, C1orf21, NPAS3, XPR1, MYOM3, ENTREP2, SEC24D, LRFN2, TSPAN2, C9orf72, ARHGAP30, LOC100129620, TRIM63, SCAI, DRD3, MDGA2, RAD51B, GRID1, SLC7A7,
CAPZB, SLC39A11, PRKCA, RPGRIP1L, AJAP1, ATXN1, TANC2, EPB41L4B, LRTM2, LOC643542, LINC01618, GPC5, MFN1, PKP4, LOC644838, POMK, PRAMENP, TYW2, KIAA0040, CDH23, CNTNAP5, SLC5A7, LRRC75A, MMAB, FRK,
NTM, SNX8, SF3B3, IQCE, SDR42E1, DYM, ANXA13, LSM10, P3H2, TUFT1, TFF2, GUCY1B2, PKIA, ARID5B, SDK1, NALF1, RPTOR, VANGL1, RRP15, PPP2R2C, ALDH1A3, FAM110A, CCDC85A, SIDT1, SPDL1,
ABCG5, SNAP91, CNGB1, NIPBL, SMIM2-AS1, IRX3, GAA, VPS13C, ADAMTS18, AKAP12, ABCC4, SLC6A18, FIGLA, WDFY2, EYS, GNG4, DLG2, SYT7, CAST, LGI2, CNIH3, PRR5, MYO18B, CYFIP2, ANKRD2,
CNTNAP4, HOOK3, TMEM267, CABP1, MS4A14, SMARCD3, SOX5, LRRN2, SYNE1, SYN3, CEP85, RBM14-RBM4, ALPK1, BLOC1S5-TXNDC5, LOC650157, GRM8, BRD3, TTC28, ABLIM1, FAT3, BRINP3, METAP1, RAB3B, SNX10, PLB1,
TLL2, CDKN1C, CACNA2D1, NFASC, LRP2, EMILIN2, REM2, MAD1L1, COG4, CCDC125, GREM2, ADAMTSL1, OR2B3, ANK3, VGLL4, FLJ37035, CD274, EML6, ARAP2, RSU1, CHID1, TMLHE, ANO2, ATG10, RAVER2,
EYA4, RTL4, C14orf132, PGBD1, PLPPR1, TMEM209, TAC1, GRIK4, PRPSAP2, MYO10, TEK, ANO3, PKIB, PCDH9, NXF1, CALD1, DHRS2, LRRIQ1, KRABD5, WDFY3, REEP1, PLA1A, TTC23L, NFIB, NIBAN2,
ATP10B, KCNK2, COL1A2, PDZD2, MPHOSPH6, CNNM1, KSR2, NTRK2, DLC1, GIPC2, RYR3, VWA5A, STAMBPL1, PATJ, BTBD7, ATP10A, UBE3B, CC2D2A, SDAD1, NR1H4, SMARCA2, NKAIN3, EFCAB7, NOP16, SLCO2B1,
PPP2CB, CSNK2A2, CSRP2, NRCAM, SH2D4B, GRM7, RET, CACNG4, NCEH1, ZNF454, COL9A1, MCHR1, CLUHP3, OR4B1, MAT1A, EPSTI1, CLPB, RNF217-AS1, BAG6, GRHL1, ADIPOQ, CSMD2, ARHGAP31, SV2B, ACADM,
LGI1, EMSY, FHOD3, LOC100506207, TRPC4, CIPC, ALDH6A1, LINC00466, HIVEP2, ALPK2, DNM1L, STON1, TSPAN18, SH2D3C, NDST4, EGFR, ARHGAP10, SATB1, GSG1, CRMP1, THSD7B, GNAS, SLC3A1, NEK2, ZNF311,
BAZ2B, HFM1, GREB1, UXS1, PXDNL, PSMD13, TRIOBP, FAM53B, PPP1R1C, ABCC13, ITCH, EGF, CTBP2, SIL1, MASP1, TOX2, ECE1, MYO1H, PSD3, NETO1, LY86-AS1, WDFY3-AS2, THRB, TACC1, RBM28,
FAM124A, NOSTRIN, HDX, MAPK10, KIAA1671, PDE9A, BTBD2, PTCHD3, PTPN1, PEX14, LDB3, DSC3, DZANK1, ATF3, KCTD10, AGAP1, DOK6, ARL15, MBD5, COG2, HLA-DMB, CCDC178, IFT52, ANKRD31, CYP39A1,
TNPO3, C8B, ATG2B, MYLK, DEPDC1B, CUX1, EIF3F, PPP1R7, CTDP1, MAML3, ZNF682, NDST3, ZFYVE1, IL17A, ARSG, MKLN1, GRIA1, CGNL1, SLC22A4, CDK14, GRIP2, DPYD, UBE4B, ARAP3, LIPF,
MYT1, F8, CAPN5, CEP192, USH1C, ZNF829, KCND2, TSPAN14, GABBR2, MS4A5, CDCP2, ITGA1, PKP2, TATDN1, AGBL3, EFEMP1, KCNIP4, CATSPER4, DPP10, RSPH14, TAF4, UQCC2, VWF, TARS3, AUTS2,
ADGRV1, MRM2, HADHA, LAMC3, SLC25A24, RAB20, CCSER1, PARVG, MPPED2, HOXA11, GNA12, SHISA6, EMBP1, PRKAG2, EIF2AK4, VBP1, ATF7IP2, SLC8A1, FBLN5, TAFA1, FLT3, NEGR1, LOC389033, PDK3, CPNE3,
ATP8B4, PRDM16, CCDC3, PCDHA1, PFKP, GNG2, PM20D1, GRIK2, CECR3, COL26A1, CAGE1, CHKA, SSR3, CEP85L, GALNS, KANK4, PIK3C2G, GLIS1, SLC35F2, ACTB, SLMAP, DIS3L2, PLA2G4A, LAX1, DTD1,
TG, FLACC1, HAGH, INPP1, SNX31, ATG5, ZNF664-RFLNA, CD109, WDR37, CDC42EP3, STARD13, FAM194C, MTNAP1, DIAPH2, MARCHF1, VSTM2B, PGM5, MCM3, EEFSEC, SGSM1, SACM1L, DIRC3, MYO1B, GABRA2, NRDE2,
TMEM26, ATRNL1, IGSF21, EARS2, DNAH10, PZP2P, ELOVL7, GAB3, MTMR10, TPST2, OSCP1, ARHGAP23, GLI2, BNC2, SLC6A7, SNX29, IGFN1, ADAMTS17, CPXM2, MSH5, TXNRD1, RRAS2, NRP2, DCAF8, LINC02389,
EPB41L2, ARHGAP26, CPNE4, SNCA, TMCC1, CDYL2, TUBD1, OTX2-AS1, FILIP1, ERN1, EPB41L4A, MRPS15, DEF8, SIGLEC7, TXNDC2, AP1B1, OSMR, INSC, ITPR2, LINC00536, RNF139, KRT38, OR6T1, ZMYND11, CYP19A1,
METTL25, HSPA12A, HLA-DRA, COL4A4, ENPP6, KIF3A, ROCK2, NBN, KLHL6, TCF12, CIITA, TSHZ2, LAMA1, TMEM61, PHLDB2, KLHL1, PRKAR2B, TTC21B, DNAJC15, ANXA1, LAMP3, SLC6A1, AAA1, PSAP, GBP2,
ZHX2, LSAMP, ENPP2, PDE6C, PDHX, FRMPD4, OSBPL1A, MOB3B, PUS10, SORBS2, LRIG3, SAAL1, TRAF3, TSPEAR, SCARA5, SYT6, IL33R, CAMK2D, CWC15, ADCY3, CRACDL, FERMT1, VCL, STXBP6, STXBP5L,
DGKI, ADGRF5, MCPH1, SLC25A26, NRXN1, HEMK1, TGFBR2, SHLD1, KRT76, CDK7, MYH13, CELSR1, GADL1, MED31, TANC1, DEFB1, FLRT2, WDR7, GALNT13, USH2A, NIT2, MME, COA6, NLRP11, TSPAN19,
DYDC2, ADAM10, FHDC1, TOMM70, EHD2, MYT1L, NAV2, SACK1B, EEF2K, MLPH, MGST2, MCC, MAP1B, TTC3, RNF150, THADA, CDC42BPB, SMC6, UPF2, KATNAL1, TRIO, WIPF3, CYTH1, UBD, PCDHGB4,
KANK1, ELF1, GRID2, LINC01630, RERGL, ITPK1, LCT, HAPLN1, RHAG, AKAP8L, ST6GALNAC1, GLT8D2, TNFRSF13B, CRYM, TCP11L2, SORCS3, DCLK1, TAGLN3, ITSN2, TNFRSF11B, ZIM2, MBP, IL1RAP, LPAR3, GRIN2A,
YTHDC2, MED12L, OTUD3, HOXA11-AS, UBR4, OR10G9, AGBL1, SYNGR1, GPR158, FAM178B, INTS7, BICC1, PROSER2, F13A1, LOC100505918, TOX3, EFCAB13, EXT1, SLC26A11, PDE10A, VWA3B, CYB5A, SETDB2, CCDC93, TSHR,
TMEM105, IPPK, TGFBR3, SLC44A5, KAZN, GCM1, GALNT10, KTN1, MTSS1, FAM167A, ABTB3, COL5A2, ATP2A3, SLC5A8, ZNF225, BBOX1, LRIG1, EZH2, WIPI1, SEC22A, DMAP1, CRACR2A, POU2F1, NGEF, ADGRF2P,
SNPH, LNP1, SLC17A8, ARFRP1, LIMD1, TDRD5, TRERF1, CBS, MB21D2, SVIL, DGKB, RUNX3, SPTLC3, CAPG, ADAMTS16, IRAG1-AS1, LOC100506124, LONP2, MED13L, TMEM72-AS1, KIRREL3, TGFA, SLC22A5, FGD4, RAB3C,
VSTM5, MTUS2, MCTP1, TBX15, DARS1, CYP27C1, PAMR1, SCYL2, PSMD1, GRIP1, MS4A7, MECOM, CASC15, SULF1, ZBTB16, COQ6, CEP128, EEA1, CTCFL, SIPA1L2, NOTCH4, FOXN4, SKAP1, KCNJ5, POLR3A,
ZNF165

Gene set: alzheimer disease
A dementia that results in progressive memory loss, impaired thinking, disorientation, and changes in personality and mood starting in late middle age and leads in advanced cases to a profound decline in cognitive and physical functioning and is marked histologically by the degeneration of brain neurons especially in the cerebral cortex and by the presence of neurofibrillary tangles and plaques containing beta-amyloid. It is characterized by memory lapses, confusion, emotional instability and progressive loss of mental ability.. A progressive, neurodegenerative disease characterized by loss of function and death of nerve cells in several areas of the brain leading to loss of cognitive function such as memory and language.|A degenerative disease of the BRAIN characterized by the insidious onset of DEMENTIA. Impairment of MEMORY, judgment, attention span, and problem solving skills are followed by severe APRAXIAS and a global loss of cognitive abilities. The condition primarily occurs after age 60, and is marked pathologically by severe cortical atrophy and the triad of SENILE PLAQUES; NEUROFIBRILLARY TANGLES; and NEUROPIL THREADS. (From Adams et al., Principles of Neurology, 6th ed, pp1049-57)|A dementia which is an incurable disease of unknown cause, starting in late middle age or in old age, that results in progressive memory loss, impaired thinking, disorientation, and changes in personality and mood, that leads in advanced cases to a profound decline in cognitive and physical functioning, and that is marked histologically by the degeneration of brain neurons especially in the cerebral cortex and by the presence of neurofibrillary tangles and plaques containing beta-amyloid. (Experimental Factor Ontology, EFO_0000249)
Link: http://jjwanglab.org/gwasdb/gwasdb2/gwasdb2/go_trait/HP:0002511
